Organism: Rattus norvegicus
Source: Gene Ontology annotations
Aspect: biological process
Evidence codes: ISO sequence orthology

Genes annotated directly (1):
- Chtf18 (chromosome transmission fidelity factor 18): acts upstream of or within, ISO

Further genes annotated to more specific terms (29):
- Apc (APC regulator of WNT signaling pathway)
- Atm (ATM serine/threonine kinase)
- Birc5 (baculoviral IAP repeat-containing 5)
- Bub1 (BUB1 mitotic checkpoint serine/threonine kinase)
- Bub1b (BUB1 mitotic checkpoint serine/threonine kinase B)
- Cenpe (centromere protein E)
- Chfr (checkpoint with forkhead and ring finger domains)
- Fbxo5 (F-box protein 5)
- Haspin (histone H3 associated protein kinase)
- Ik (IK cytokine)
- Khdc3 (KH domain containing 3, subcortical maternal complex member)
- Klhl22 (kelch-like family member 22)
- Kntc1 (kinetochore associated 1)
- Mad1l1 (mitotic arrest deficient 1 like 1)
- Mad2l1 (mitotic arrest deficient 2 like 1)
- Mos (MOS proto-oncogene, serine/threonine kinase)
- Plk1 (polo-like kinase 1)
- Rad21 (RAD21 cohesin complex component)
- Sirt1 (sirtuin 1)
- Spdl1 (spindle apparatus coiled-coil protein 1)
- Tex14 (testis expressed 14, intercellular bridge forming factor)
- Tpr (translocated promoter region, nuclear basket protein)
- Trip13 (thyroid hormone receptor interactor 13)
- Ttk (Ttk protein kinase)
- Usp44 (ubiquitin specific peptidase 44)
- Zfp207 (zinc finger protein 207)
- Zw10 (zw10 kinetochore protein)
- Zwilch (zwilch kinetochore protein)
- Zwint (ZW10 interacting kinetochore protein)

GO term: negative regulation of chromosome segregation
Any process that stops, prevents, or reduces the frequency, rate or extent of chromosome segregation, the process in which genetic material, in the form of chromosomes, is organized and then physically separated and apportioned to two or more sets.
Identifier: GO:0051985
Synonyms: down regulation of chromosome segregation; down-regulation of chromosome segregation; downregulation of chromosome segregation
Parent terms: is a negative regulation of cell cycle process; is a regulation of chromosome segregation
Regulates: negatively regulates chromosome segregation
Child terms with annotated genes: negative regulation of sister chromatid segregation (26); negative regulation of attachment of spindle microtubules to kinetochore (1); negative regulation of chromosome separation (28)
